# L3MBTL1 (L3MBTL histone methyl-lysine binding protein 1)

Organism: Homo sapiens
Source: ChEA3 tissue library, innate immunity
Content: genes co-expressed with the factor in samples of this tissue

Co-expressed genes (300):
FN3K, PDHB, PMS1, TSPAN12, PHF6, ZNF713, URI1, NIPSNAP1, C11orf58, RP11-43F13.1, TAF1, MOK, TSLIG2, CTDSPL2, TCEA1, SRD5A1, STX16, NRSN2, NSUN6, INHCAP, SIKE1, RAB11A, RBM5, ZNF708, DCAF16,
PCYOX1, CEP43, CNNM3, SLITRK2, RBM12B, MCAM, ERG28, ZHX3, GLG1, CEP89, HPS4, ZNF821, TATDN1, SPIN2B, SNHG33, C12orf76, ZNF254, BNIP3L, UNC79, RP11-33B1.1, STARD9, MSH6, ZNF737, EPDR1, NKTR,
CCDC34, DISP2, ZMYND10, ANOS2P, ANKRD36, RP11-196G11.1, MEIS1, DZANK1, GALNT11, ZNF43, SAMD12, GOPC, SPAG16, EIF1AY, GRIK2, AFF2, ERBB2, CCDC136, AC104532.2, DPF1, ACSS1, CCDC7, SEPTIN7P2, PIK3R1, ZDHHC21,
CHD6, HIBCH, HERC2P9, ERCC3, SMAD3, EMC1, SNURF, AC000367.1, FBXO22, PDK1, ZC3H6, LARS1, TNRC6B, ZNF445, HACE1, OPA1, GINM1, ZNF714, CBFA2T2, SHLD3, ABCC6P1, RAB6A, CA10, WRNIP1, MBD5,
STXBP5L, LPCAT4, NTNG1, RP11-1021N1.1, FBXO21, CCDC14, CLASP1, TUT4, IVNS1ABP, NRXN3, POLH, PNPLA3, DNAJC24, COMMD2, PNISR, DNAJC18, SDR39U1, C1QTNF6, NUDT8, FAM229B, FKBP7, AIG1, PIAS2, KBTBD11, CLCN6,
CEP68, TRMT11, PPP1R12B, LMO1, NUBPL, ZNF417, PMS2P4, RP4-613B23.5, XXBAC-BPG181M17.5, SLC25A29, FBXW8, CLYBL, IFT80, SLC39A9, UBN2, SENP7, GPR137C, MAP2K5, ARL10, NALF1, SREK1, USP11, RBM6, ARVCF, ZNF451,
TIMM10B, MED29, SH3RF2, TMA16, MAP10, ZNF74, ANKRD36C, ZNF84, PIP5KL1, MRGPRF, KIF27, PHF3, ZC2HC1A, FAN1, AGO3, TMSB4XP4, ZNF37BP, CFAP298, HMGN2P4, CCDC90B, SCAI, RP11-248B24.5, NPHP3-ACAD11, AC027612.6, PFDN2,
SLC1A3, AKAP9, ZC3H14, C2orf69, RGPD5, ANKZF1, ABCC11, GAN, ZNF420, DHRS13, MTBP, NPAT, MIPEPP3, ARV1, ARID1B, TTBK2, LRRC47, DPY19L3, ZNF292, HERC2, IDNK, GARNL3, CSMD2, KLC1, WDR27,
DPCD, UBA3, CRIPT, PLCE1, CROCC, MESD, TMED4, UBE2L5, LSAMP, PDCD4, LUC7L3, NHLRC2, GRIK3, ZNF280D, EHMT2, CACNB4, CREBZF, UBXN8, OBSCN, RBM33, PLEKHA3, ARMCX4, ARHGEF9, PAAF1, NEGR1,
COMMD3-BMI1, DYNC2I1, AP3B2, BCKDHA, ADNP, CNTNAP3B, PCNX4, DPY19L2, SETD5, FA2H, KMT2C, CSTF1, ATAT1, CAAP1, CWC15, CEP57, USP48, POFUT4, CEP97, CDH8, PMS2, DLG1, POMK, ZNF827, MBIP,
DDHD2, KLC4, RCCD1, CCDC177, ZNF678, TMEM106B, GPR173, FAM161A, DYNC1LI2, HCN3, KMT2A, CERCAM, AC005626.3, SYT5, KLHL42, ARGLU1, KIAA1958, FAM86B1, SLC25A36, SRD5A3, USP49, SLC15A2, BACH2, NSD2, BLCAP,
LUZP2, ADGRA3, PDIA5, LINC02210, TBL1XR1, RP11-613M10.9, CACNA2D2, ATRX, ZMYM3, UACA, GABRA2, AFF3, ANKRD39, KIF17, GOLGA8EP, SPAST, TBC1D24, PDS5B, SPATA6, OGA, LRIG2, ATCAY, GOLGA8DP, TMTC4, KDM5B
